Organism: Schizosaccharomyces pombe
Source: Gene Ontology annotations
Aspect: molecular function
Evidence codes: ISO sequence orthology

Genes annotated directly (1):
- sdg1 (acetylase Sdg1): enables, ISO

GO term: L-cysteine-S-conjugate N-acetyltransferase activity
Catalysis of the reaction: S-substituted L-cysteine + acetyl-CoA = S-substituted N-acetyl-L-cysteine + CoA + H+.
Identifier: GO:0047198
Synonyms: cysteine-S-conjugate N-acetyltransferase activity
Parent terms: is a L-amino-acid N-acetyltransferase activity
